Organism: Mus musculus
Source: miEAA, miRPathDB GO Biological process mature

microRNAs (5):
mmu-miR-1a-3p, mmu-miR-33-5p, mmu-miR-206-3p, mmu-miR-222-3p, mmu-miR-331-3p

microRNA set: negative regulation of cell cycle
